# chr6p11

Organism: Homo sapiens
Source: MSigDB 2026.2.Hs, positional gene sets

Ensembl 116 genes in cytogenetic band chr6p11

Members (10):
- ENSG00000225096
- ENSG00000302090
- GAPDHP15 (glyceraldehyde-3-phosphate dehydrogenase pseudogene 15)
- GUSBP4 (GUSB pseudogene 4)
- LINC00680 (long independently transcribed non-coding RNA 680)
- MIR548U (microRNA 548u)
- POM121L14P (POM121 transmembrane nucleoporin like 14, pseudogene)
- PRIM2 (DNA primase subunit 2)
- RAB23 (RAB23, member RAS oncogene family)
- RBBP4P4 (RBBP4 pseudogene 4)

Exact source: Ensembl 116 human gene annotation on the GRCh38.p14 reference chromosomes only.
